Organism: Homo sapiens
Source: ChEA3 tissue library, hematopoietic
Content: genes co-expressed with the factor in samples of this tissue

Co-expressed genes (300):
DEFA10P FAM181A HSPD1P21 SLC25A51P1 OR5M7P OR2A25 RP11-642E20.3 RP11-332E19.1 RP11-52M17.1 RP3-378P9.1 MRPS5P4 KRTAP3-2 OR52S1P RBMY2AP RP11-638D14.1 AC005626.3 OR10S1 RBMY2CP RBMY2DP RP11-468N14.5 DNAJC19P3 RP5-878I13.2 CDRT15P5 RP11-521F1.1 IMMP1LP2
NUTF2P4 EYA2 RP11-79J24.1 AC016694.2 TOMM22P2 RP3-422G23.3 OR2W5 MTCO3P1 HMGN2P18 CTD-2218K11.3 RP13-526J3.1 CYCTP RP11-339A11.3 RP11-332P22.2 RP11-583F24.7 RP5-984P4.1 IGHVII-30-1 RP11-638L3.2 HSPE1P13 KLHL41 OR2I1 REG3A TFAP2D RP11-64C12.7 OR5G5P
RP11-184C23.4 RP11-718L23.1 OR5H8 C3orf22 ZNF277 PHB1P17 RP11-533K9.3 NPAS3 BTBD16 KRT76 RP11-618I10.2 GGT2P CABS1 OR5H7P RP11-534I8.1 PCMTD1P3 AC126365.1 NNAT ENPP7P4 ZSWIM5P2 KIF2B MTCO2P31 AGAP10P ARB2BP RP11-349A22.2
PRSS58 ENPP7P8 SLC25A52 SLC25A1P3 RP11-89A16.1 RP11-812E19.13 SMIM12P1 CH17-64J14.4 EMID1 RP11-65B23.3 CCDC13 ASS1P11 AGAP7P IKBIP AGAP12P ARHGAP42P3 RP11-505O17.1 GUCY2C AC008132.14 OR6P1 OR5D3 PLEKHD1 TRGVB RGSL1 Z95704.3
SLC17A1 USP17L16P OSCAR PPP2R2B RP11-56O18.1 NOPCHAP1 FGD4 OR13C7 SYNPR MAS1LP2 RPAP2 CTD-2128F4.1 CSMD2 RP11-435I10.5 ERAP1 RP11-56H16.1 FERMT2 EIF4A1P1 HELQ RP11-96C23.11 AKR1B15 RNF157 LRAT NPY4R2 RNASE9
RP11-316E14.2 TMF1P1 IL1RAP FAM47E-STBD1 CACNA1D PRMT5P1 RP11-641A6.8 TRAPPC2P5 KRTAP21-1 RP11-680G24.1 RP11-73B8.3 UBL5P2 RP5-1065J22.4 OR8B12 BRD10 KCNV1 RP11-1081L13.5 DCTN3 DDI1 RP11-805L22.1 RP3-445O10.1 RP11-583F24.5 ZNF471 NEB RP11-420H19.2
AC009237.5 RP11-643N23.1 NDUFB8P2 MRPS31P1 NEGR1 MTCL1P1 TRHDE FAM151A IGLV3-15 PRM1 C2orf81 CTC-278L1.1 CLEC7A OR5AK1P PPIAP17 NKX2-2 OR5B1P CHAF1B MRPS5 PDGFC CTD-2518G19.1 NAIP RP11-241F15.9 MTCO1P51 MTERF1
RP11-492I2.1 CTD-2272G21.3 OR13J1 LTO1 RPL29P29 MFSD6L KB-1247B1.1 CHFR AKR1C4 OR13C6P SRRM4 HMGB3P13 RP11-463J7.3 IGHVII-26-2 SHFL BOD1P1 RPL19P18 IMMTP1 USP17L20 RP11-310K10.1 AC092580.2 RDH16 RP11-983G14.5 DNAJA1P1 PMS1
MYOM3 CSPG4P12 AC005077.8 ADH1B HNF4GP1 RP11-72M10.8 TRMT10A TPH2 TANC2 RP11-322D14.1 SLC35F4 ENPP6 AP001342.1 FAM228B C9orf152 CTD-3187F8.12 TNIP2 BEAN1 RP11-347C12.8 STK31 RP4-640E24.1 TOPORSLP NUP210L TSG101 RP11-380N8.6
CMC2 TTC34 NBPF15 P3H4 PPP1R17 NPY4R KIAA1328 CYP3A5 MTARC1 CYP4F11 RP5-1063M23.3 SPRR3 ZNF586 C4orf17 CC2D2A CD302 KLHL12 OR5B15P RP5-837O21.2 MTND5P30 ILF2P1 RP5-1053E7.3 HLA-L RP11-730A19.5 NEK4P3
RP11-46H11.2 WNT9B AGAP4 ARL2BPP5 RP3-412A9.12 ARHGEF33 SLC9A4 NECTIN4-AS1 ZNF571 AL049794.1 DCP1A OR52Y1P CEACAMP3 SHC4 OVCH2 KIFC3 EEF1A1P26 CCNB1IP1P1 AAK1 HOXD12 TRIM64FP MTND2P31 MS4A13 RP11-76E17.1 SULT2B1
TRGC2 TFPI IGLV3-24 NUBPL CSPG5 PGBD4P4 CHAMP1 OR10P1 FRK RP11-536C10.3 DDX3P3 SMIM12 CTC-250P20.2 H6PD POTEA FEM1AP4 MYEF2 IL10 POU2AF1 PDE6A TMEM270 AAMDC HEATR5A SCNN1G WBP11P1

Transcription factor: RAX (retina and anterior neural fold homeobox)
